p65
Homo sapiens, Harmonizome dataset GeneRIF Biological Term Annotations

Set type: biological term
Association: gene-biological term associations from literature-supported statements describing functions of genes
Measurement: association by literature curation

Genes (222):
ABCG2, ADAM17, AGER, AGGF1, AKIP1, AKT1, APPL1, ATM, AXL, B2M, BBC3, BCL2, BCL2L1, BCL3, BMP2, BRMS1, BTK, CACNA1C, CAPNS1, CAV1, CCL11, CCL2, CCN2, CCN3, CCN4,
CCNE1, CD40, CD74, CD83, CDK6, CDKN1A, CDKN1B, CDKN2A, CEBPB, CHUK, COL1A1, CREBBP, CRP, CSNK1G1, CSNK2A1, CTNNB1, CXCL10, CXCL11, CXCL8, CXCR6, CYSLTR1, DAXX, DEFB4A, DEK, DHX9,
EGFR, ELANE, EP300, ERG, ESR1, ESR2, ETS1, F2R, F3, FAF1, FAS, FOXP1, FOXP3, FZD5, GAS6, GNRH2, GSK3B, HDAC1, HLA-A, HMGB1, HMOX1, HPSE, ICAM1, ID1, IFNB1,
IFNL1, IKBKB, IKBKE, IL10, IL18, IL1A, IL1B, IL23A, IL33, IL6, ING4, IPO8, IRAK1, IRAK1BP1, IRF1, IRF3, ITGAV, ITGB1, ITGB3, ITGB5, JTB, JUN, KAT2B, KDM2A, KITLG,
KLF6, KPNB1, KRT35, KRT81, KRT85, LCN2, LTBR, LTF, MAFIP, MAGED1, MAP3K14, MAP3K7, MAP3K8, MAPK14, MAPK8, MIR132, MIR155, MIR23A, MMP1, MMP13, MMP2, MMP9, MTDH, MUC1, NCF1,
NFKB1, NFKB2, NFKBIA, NKX2-8, NOS2, NOTCH1, NR0B2, NR1D1, NR1I2, NR3C1, NRP1, NSD1, PAK1, PAX8, PBK, PCYT1A, PDCD5, PDIA3, PDLIM2, PGR, PHF20, PIAS3, PIK3R1, PIK3R2, PIM1,
PKD2, PKD3, PKM, PLAU, POLR2A, POMC, PPARG, PPARGC1A, PPM1D, PPP4C, PRKACA, PRKCB, PRKCZ, PRMT5, PRTN3, PTEN, PTGS2, PTPA, PYDC2, RAC1, RAD51, REL, RELA, RNF25, ROCK2,
RPS3, RPS6KA4, RPS6KA5, SAA1, SDC4, SELE, SIRT1, SMAD7, SOCS1, SOD2, SOX9, SP1, SP3, SP4, SPP1, STAT1, STAT3, STC1, SYT5, TAF6L, TAF9, TANK, TBK1, TEAD1, TERT,
TGFB1, TIMP1, TLN1, TLR4, TNF, TNFRSF1A, TNFSF13B, TP53, TP63, TRAF2, TRAF5, TRAF6, TRIB3, TSC22D3, VCAM1, VEGFA, WNT5A, XPO7, ZBTB16, ZBTB7A, ZBTB7B, ZFP36
